Compounds and their targets, Probes & Drugs
Organism: Homo sapiens

PD225169: FGFR4 (covalent; biochemical pActivity 7.84)
PD225154: FGFR4 (covalent; biochemical pActivity 7.85)
PD235222: FGFR4 (covalent; biochemical pActivity 7.85)
PD168908: FGFR4 (covalent; biochemical pActivity 7.85; cellular pActivity 7.86)
PD235209: FGFR4 (covalent; biochemical pActivity 7.89)
PD168878: FGFR4 (covalent; biochemical pActivity 7.89; cellular pActivity 7.88)
PD234669: FGFR4 (covalent; biochemical pActivity 7.8; cellular pActivity 7.8)
PD225171: FGFR4 (covalent; biochemical pActivity 7.9)
PD225156: FGFR4 (covalent; biochemical pActivity 7.92)
PD225170: FGFR4 (covalent; biochemical pActivity 7.92)
PD235207: FGFR4 (covalent; biochemical pActivity 7.92)
PD168907: FGFR4 (covalent; biochemical pActivity 7.92; cellular pActivity 7.92)
PD234653: FGFR4 (covalent; biochemical pActivity 7.92; cellular pActivity 7.92)
PD224838: FGFR4 (covalent; biochemical pActivity 7.95)
PD235208: FGFR4 (covalent; biochemical pActivity 7.96)
PD168880: FGFR4 (covalent; biochemical pActivity 7.96; cellular pActivity 7.96)
PD168942: FGFR4 (covalent; biochemical pActivity 7.96; cellular pActivity 7.96)
PD234665: FGFR4 (covalent; biochemical pActivity 7.96; cellular pActivity 7.96)
PD235205: FGFR4 (covalent; biochemical pActivity 8.0)
PD225186: FGFR4 (covalent; biochemical pActivity 8.02)
PD225164: FGFR4 (covalent; biochemical pActivity 8.04)
PD234649: FGFR4 (covalent; biochemical pActivity 8.05; cellular pActivity 8.05)
PD168911: FGFR4 (covalent; biochemical pActivity 8.06; cellular pActivity 8.06)
PD225182: FGFR4 (covalent; biochemical pActivity 8.07)
PD168910: FGFR4 (covalent; biochemical pActivity 8.09; cellular pActivity 8.09)
PD235224: FGFR4 (covalent; biochemical pActivity 8.11; cellular pActivity 8.42)
PD168884: FGFR4 (covalent; biochemical pActivity 8.13; cellular pActivity 7.59)
PD235223: FGFR4 (covalent; biochemical pActivity 8.13; cellular pActivity 8.07)
PD225172: FGFR4 (covalent; biochemical pActivity 8.14)
PD225179: FGFR4 (covalent; biochemical pActivity 8.15)
PD225183: FGFR4 (covalent; biochemical pActivity 8.15)
PD225184: FGFR4 (covalent; biochemical pActivity 8.15)
PD225178: FGFR4 (covalent; biochemical pActivity 8.17)
PD234817: FGFR4 (covalent; biochemical pActivity 8.17; cellular pActivity 8.17)
PD225181: FGFR4 (covalent; biochemical pActivity 8.19)
PD168882: FGFR4 (covalent; biochemical pActivity 8.19; cellular pActivity 7.79)
PD234663: FGFR4 (covalent; biochemical pActivity 8.1; cellular pActivity 8.1)
PD168811: FGFR4 (covalent; biochemical pActivity 8.21); FGFR1 (covalent)
PD137238: FGFR4 (covalent; biochemical pActivity 8.22); FGFR1 (biochemical pActivity 5.02)
PD225168: FGFR4 (covalent; biochemical pActivity 8.23)
